# CXCL12-activated CXCR4 signaling pathway

Organism: Canis lupus familiaris
Source: Gene Ontology annotations
Aspect: biological process
Evidence codes: IEA electronic annotation; ISS sequence or structural similarity

The series of molecular signals initiated by the binding of the C-X-C chemokine CXCL12 to a C-X-C chemokine type 4 receptor (CXCR4) on the surface of a target cell, and ending with the regulation of a downstream cellular process, e.g. transcription.

Genes annotated directly (2):
- CXCL12 (C-X-C motif chemokine ligand 12): involved in, IEA
- CXCR4 (C-X-C motif chemokine receptor 4): involved in, ISS

Identifier: GO:0038160
Synonyms: CXCL12-activated CXCR4 signalling pathway
Parent terms: is a chemokine (C-X-C motif) ligand 12 signaling pathway; is a C-X-C chemokine receptor CXCR4 signaling pathway
